microRNA set: GO0046836 glycolipid transport
Species: Mus musculus
Database: miEAA, miRWalk GO mature

microRNAs (2):
- mmu-miR-297a-5p
- mmu-miR-34b-5p
